Organism: Homo sapiens
Source: Harmonizome dataset GO Biological Process Annotations 2025
Set type: biological process
Association: gene-biological process associations from curated gene annotations
Measurement: association by literature curation

Genes (7):
ABI3, ARHGAP24, EVL, KANK1, PFN2, STAP1, TACSTD2

Gene list: negative regulation of ruffle assembly
Any process that stops, prevents or reduces the frequency, rate or extent of ruffle assembly. (Gene Ontology, GO_1900028)
Link: http://amigo.geneontology.org/amigo/term/GO:1900028
